microRNA: mmu-miR-3061-3p
Species: Mus musculus
Database: DIANA-TarBase v9

Targets supported by HITS-CLIP (2):
Ppp2r1a, Alg6
